# Sandhoff disease

Organism: Danio rerio
Source: Alliance of Genome Resources disease annotations
Evidence codes: IEA electronic annotation

A GM2 gangliosidosis that is characterized by an accumulation of GM2 gangliosides, particularly in neurons, and that has material basis in mutation in the beta subunit of hexosaminidase (HEXB) on chromosome 5q13.

Associated genes (1):
- hexb (hexosaminidase subunit beta): implicated via orthology, IEA based on HEXB (Hsa), Hexb (Mmu)

Identifier: DOID:3323
Synonyms: adult Sandhoff disease; beta-hexosaminidase-beta-subunit deficiencies; beta Hexosaminidase beta Subunit Deficiency; gangliosidosis G(M2), type II; Gangliosidosis, GM2, type II (Sandhoff or variant 0); GM2 Gangliosidosis, Type 2
Parent terms: is a GM2 gangliosidosis
